# xenobiotic metabolic process

Organism: Mus musculus
Source: Gene Ontology annotations
Aspect: biological process
Evidence codes: IBA biological aspect of ancestor; IDA direct assay; IEA electronic annotation; IMP mutant phenotype; IPI physical interaction; ISO sequence orthology; ISS sequence or structural similarity; TAS traceable author statement

The chemical reactions and pathways involving a xenobiotic compound, a compound foreign to the organism exposed to it. It may be synthesized by another organism (like ampicilin) or it can be a synthetic chemical.

Genes annotated directly (32):
- Abcb11 (ATP-binding cassette, sub-family B member 11): involved in, ISS; ISO; IEA
- Ahr (aryl-hydrocarbon receptor): acts upstream of or within, TAS PMID:405846 | involved in, IEA
- Ahrr (aryl-hydrocarbon receptor repressor): acts upstream of or within, TAS PMID:9887096 | involved in, IEA
- Aip (aryl-hydrocarbon receptor-interacting protein): acts upstream of or within, IPI with Ahr PMID:9083006
- Akr1c12 (aldo-keto reductase family 1, member C12): acts upstream of or within, TAS PMID:10526179
- Akr1c13 (aldo-keto reductase family 1, member C13): acts upstream of or within, TAS PMID:10526179
- Aox1 (aldehyde oxidase 1): involved in, IDA PMID:10377246; IDA PMID:23462233; ISS; ISO
- Aox2 (aldehyde oxidase 2): involved in, ISS
- Aox3 (aldehyde oxidase 3): involved in, ISS
- Aox4 (aldehyde oxidase 4): involved in, ISS
- Cad (carbamoyl-phosphate synthetase 2, aspartate transcarbamylase, and dihydroorotase): involved in, ISO; IEA
- Cbr1 (carbonyl reductase 1): involved in, ISS; ISO
- Cyp1a2 (cytochrome P450, family 1, subfamily a, polypeptide 2): acts upstream of or within, IMP PMID:8643688 | involved in, ISO; IEA
- Cyp26a1 (cytochrome P450, family 26, subfamily a, polypeptide 1): involved in, ISS; ISO
- Cyp2e1 (cytochrome P450, family 2, subfamily e, polypeptide 1): involved in, IBA; ISO; IEA
- Cyp2w1 (cytochrome P450, family 2, subfamily w, polypeptide 1): involved in, ISS; IBA; IEA; ISO
- Cyp4b1 (cytochrome P450, family 4, subfamily b, polypeptide 1): involved in, IDA PMID:7639529
- Fmo1 (flavin containing monooxygenase 1): acts upstream of or within, IMP PMID:19262426
- Fmo2 (flavin containing monooxygenase 2): involved in, IBA; IEA; ISO
- Fmo3 (flavin containing monooxygenase 3): involved in, ISO; IEA
- Fmo4 (flavin containing monooxygenase 4): involved in, IBA; IEA
- Fmo6 (flavin containing monooxygenase 6): involved in, IEA
- Gstp1 (glutathione S-transferase, pi 1): involved in, ISS; ISO
- Hnf4a (hepatic nuclear factor 4, alpha): acts upstream of positive effect, ISO
- Nceh1 (neutral cholesterol ester hydrolase 1): acts upstream of or within, IMP (occurs in brain) PMID:15840715
- Rora (RAR-related orphan receptor alpha): involved in, IMP PMID:17666523
- Rorc (RAR-related orphan receptor gamma): involved in, IMP PMID:17666523
- Slco1a1 (solute carrier organic anion transporter family, member 1a1): acts upstream of or within, IMP (occurs in plasma) PMID:24194565
- Slco1a6 (solute carrier organic anion transporter family, member 1a6): acts upstream of or within, IMP PMID:20644253
- Slco1b2 (solute carrier organic anion transporter family, member 1b2): acts upstream of or within, IMP (occurs in plasma) PMID:24194565; IMP PMID:30955241
- Sult1c1 (sulfotransferase family, cytosolic, 1C, member 1): involved in, IEA
- Ugt1a1 (UDP glucuronosyltransferase 1 family, polypeptide A1): involved in, ISO; IEA

Genes annotated directly: involved in, ISO (30):
- Cyp2c68 (cytochrome P450, family 2, subfamily c, polypeptide 68)
- Sult2a3 (sulfotransferase family 2A, dehydroepiandrosterone (DHEA)-preferring, member 3)
- Sult2a2 (sulfotransferase family 2A, dehydroepiandrosterone (DHEA)-preferring, member 2)
- Tpmt (thiopurine methyltransferase)
- Sult2a1 (sulfotransferase family 2A, dehydroepiandrosterone (DHEA)-preferring, member 1)
- Ugt2a3 (UDP glucuronosyltransferase 2 family, polypeptide A3)
- Sult2a8 (sulfotransferase family 2A, dehydroepiandrosterone (DHEA)-preferring, member 8)
- Gstp3 (glutathione S-transferase pi 3)
- Sult2a5 (sulfotransferase family 2A, dehydroepiandrosterone (DHEA)-preferring, member 5)
- Ugt2b34 (UDP glucuronosyltransferase 2 family, polypeptide B34)
- Cbr1b (carbonyl reductase 1B)
- Ugt2a2 (UDP glucuronosyltransferase 2 family, polypeptide A2)
- Cyp2c40 (cytochrome P450, family 2, subfamily c, polypeptide 40)
- Cyp3a44 (cytochrome P450, family 3, subfamily a, polypeptide 44)
- Sult2a7 (sulfotransferase family 2A, dehydroepiandrosterone (DHEA)-preferring, member 7)
- Sult2a4 (sulfotransferase family 2A, dehydroepiandrosterone (DHEA)-preferring, member 4)
- Sult1a1 (sulfotransferase family 1A, phenol-preferring, member 1)
- Cyp4f15 (cytochrome P450, family 4, subfamily f, polypeptide 15)
- Cyp2c66 (cytochrome P450, family 2, subfamily c, polypeptide 66)
- Cyp2c54 (cytochrome P450, family 2, subfamily c, polypeptide 54)
- Cyp2b13 (cytochrome P450, family 2, subfamily b, polypeptide 13)
- Cyp2c67 (cytochrome P450, family 2, subfamily c, polypeptide 67)
- Ugt1a6b (UDP glucuronosyltransferase 1 family, polypeptide A6B)
- Sult2a6 (sulfotransferase family 2A, dehydroepiandrosterone (DHEA)-preferring, member 6)
- Cyp2c69 (cytochrome P450, family 2, subfamily c, polypeptide 69)
- Guk1 (guanylate kinase 1)
- Gstp2 (glutathione S-transferase, pi 2)
- Cyp2c65 (cytochrome P450, family 2, subfamily c, polypeptide 65)
- Ugt1a6a (UDP glucuronosyltransferase 1 family, polypeptide A6A)
- Cyp2d22 (cytochrome P450, family 2, subfamily d, polypeptide 22)

Genes annotated directly: involved in, IBA (24):
Cyp2d34, Cyp2d26, Cyp2u1, Cyp2s1, Cyp2d10, Cyp2a4, Cyp2r1, Cyp2a5, Gsta3, Gsta2, Cyp2j12, Cyp2j6, Gsta5, Cyp2a12, Cyp2d9, Cyp2f2, Cyp2j5, Cyp2d11, Cyp2j8, Cyp2ab1, Gsta4, Cyp2j7, Cyp2t4, Gsta1

Genes annotated directly: involved in, IEA; ISO (8):
- Abhd10 (abhydrolase domain containing 10)
- Rbbp9 (retinoblastoma binding protein 9, serine hydrolase)
- Cyp1a1 (cytochrome P450, family 1, subfamily a, polypeptide 1)
- Sult1b1 (sulfotransferase family 1B, member 1)
- Bphl (biphenyl hydrolase like)
- Ugt2a1 (UDP glucuronosyltransferase 2 family, polypeptide A1)
- Vkorc1 (vitamin K epoxide reductase complex, subunit 1)
- Aadac (arylacetamide deacetylase)

Genes annotated directly: involved in, IBA; ISO (4):
Cyp2b19 Cyp2b9 Cyp2b10 Cyp2b23

Genes annotated directly: involved in, ISS; IEA; ISO (6):
Cyp1b1, Cyp46a1, Gsto2, Cyp26b1, Fmo5, Nr1i2

Further genes annotated to more specific terms (34):
- Cyp2c29 (cytochrome P450, family 2, subfamily c, polypeptide 29)
- Gsto1 (glutathione S-transferase omega 1)
- As3mt (arsenite methyltransferase)
- Cryz (crystallin, zeta)
- Cyp2c55 (cytochrome P450, family 2, subfamily c, polypeptide 55)
- Cyp3a11 (cytochrome P450, family 3, subfamily a, polypeptide 11)
- Cyp2c50 (cytochrome P450, family 2, subfamily c, polypeptide 50)
- Nos1 (nitric oxide synthase 1, neuronal)
- Grin1 (glutamate receptor, ionotropic, NMDA1 (zeta 1))
- Prkce (protein kinase C, epsilon)
- Abcc2 (ATP-binding cassette, sub-family C member 2)
- Gstm7 (glutathione S-transferase, mu 7)
- Hemk2 (HemK methyltransferase 2, ETF1 glutamine and histone H4 lysine)
- Cyp3a16 (cytochrome P450, family 3, subfamily a, polypeptide 16)
- Nudt15 (nudix hydrolase 15)
- Cyp2c38 (cytochrome P450, family 2, subfamily c, polypeptide 38)
- Gstm4 (glutathione S-transferase, mu 4)
- Cyp2c37 (cytochrome P450, family 2. subfamily c, polypeptide 37)
- Acsl1 (acyl-CoA synthetase long-chain family member 1)
- Pon3 (paraoxonase 3)
- Gstm1 (glutathione S-transferase, mu 1)
- Dpyd (dihydropyrimidine dehydrogenase)
- Cyp2c39 (cytochrome P450, family 2, subfamily c, polypeptide 39)
- Acaa1b (acetyl-Coenzyme A acyltransferase 1B)
- Acaa1a (acetyl-Coenzyme A acyltransferase 1A)
- Gstm5 (glutathione S-transferase, mu 5)
- Gstt1 (glutathione S-transferase, theta 1)
- Cyp2c23 (cytochrome P450, family 2, subfamily c, polypeptide 23)
- Ugt2b1 (UDP glucuronosyltransferase 2 family, polypeptide B1)
- Gstm2 (glutathione S-transferase, mu 2)
- Cyp2c70 (cytochrome P450, family 2, subfamily c, polypeptide 70)
- Aldh2 (aldehyde dehydrogenase 2, mitochondrial)
- Cyp3a41a (cytochrome P450, family 3, subfamily a, polypeptide 41A)
- Upp2 (uridine phosphorylase 2)

Identifier: GO:0006805
Synonyms: xenobiotic metabolism
Parent terms: is a metabolic process; part of cellular response to xenobiotic stimulus
Child terms with annotated genes: insecticide metabolic process (1); arsonoacetate metabolic process (2); nitroglycerin metabolic process (1); propylene metabolic process (1); xenobiotic catabolic process (48); halogenated hydrocarbon metabolic process (4)
